mechanosensitive monoatomic ion channel activity
Homo sapiens, Gene Ontology annotations

Enables the transmembrane transfer of an monoatomic ion by a channel that opens in response to a mechanical stress.

Identifier: GO:0008381
Synonyms: mechanically gated channel activity; mechanically-gated channel activity; mechanically-gated ion channel activity
Parent terms: is a monoatomic ion channel activity; is a gated channel activity
Child terms with annotated genes: mechanosensitive monoatomic cation channel activity (8)
Aspect: molecular function
Evidence codes: IBA biological aspect of ancestor; IDA direct assay; IEA electronic annotation; IMP mutant phenotype; ISS sequence or structural similarity

Genes annotated directly (6):
- PIEZO1 (piezo type mechanosensitive ion channel component 1 (Er blood group)): enables, IEA
- PIEZO2 (piezo type mechanosensitive ion channel component 2): enables, IEA
- TMC1 (transmembrane channel like 1): contributes to, IEA | enables, ISS; IBA
- TMC2 (transmembrane channel like 2): enables, ISS; IBA; IEA
- TMEM63A (transmembrane protein 63A): enables, IDA PMID:30382938; IMP PMID:31587869; IDA PMID:37543036; IEA
- TMEM63B (transmembrane protein 63B): enables, IDA PMID:37543036; ISS; IEA

Genes annotated directly: enables, IBA (6):
TMC3, TMC4, TMC5, TMC6, TMC7, TMC8

Further genes annotated to more specific terms (5):
KCNK2, KCNK10, TRPV4, TMEM150C, KCNK4
